GO term: aromatic amino acid metabolic process
Species: Dictyostelium discoideum
Database: Gene Ontology annotations
Description: The chemical reactions and pathways involving aromatic amino acid family, amino acids with aromatic ring (phenylalanine, tyrosine, tryptophan).
Identifier: GO:0009072
Synonyms: aromatic amino acid family metabolic process; aromatic amino acid family metabolism
Parent terms: is a amino acid metabolic process; is a carboxylic acid metabolic process
Child terms with annotated genes: aromatic amino acid biosynthetic process (1); aromatic amino acid catabolic process (17); 'de novo' NAD+ biosynthetic process from L-tryptophan (4)
Aspect: biological process
Evidence codes: IEA electronic annotation

Genes annotated directly: involved in, IEA (7):
fah hpd hpdl-1 hpdl-2 mai pah tat

Further genes annotated to more specific terms (11):
- hgd (homogentisate 1,2-dioxygenase)
- acmsd (aminocarboxymuconate-semialdehyde decarboxylase)
- uroc1 (urocanate hydratase)
- tdo (tryptophan 2,3-dioxygenase)
- amdhd1 (amidohydrolase domain containing protein 1)
- kmo (kynurenine 3-hydroxylase)
- kynu (L-kynurenine hydrolase)
- hal (histidine ammonia-lyase)
- DDB_G0283413 (hypothetical protein)
- nadsyn1 (NAD+ synthase)
- haao (3-hydroxyanthranilate 3,4-dioxygenase)
